ELK4 26923725 Chip-Seq MESODERM Mouse
Mus musculus, Enrichr library ChEA 2022

Study: PMID:26923725
Set type: target genes near binding peaks of a transcription factor in ChIP experiments
Resource: https://maayanlab.cloud/chea3/

Genes (350):
Uqcrc2 Slc26a9 Actr3 Ogdh Alms1 Rgma Ap3m1 Itgb3 Cd109 Rnf32 Wdr47 Mus81 Ino80d Slc25a36 Mctp2 Lamc2 Capn13 Smyd4 Tmem45b Kifc1 Rgs6 Begain Cnih2 Celf4 Cstf2t
Efnb2 Dusp6 Rassf6 Sall4 Adcy7 Pdcd4 Mkks Nup35 Melk Abcg8 Ctsb Gpr153 Tmem132a Tmem17 Cxcr5 Zmym6 Hif1an Asxl1 B4galnt3 Wdr75 Cdh13 Epm2a Il21r Prpf3 Nat1
Rufy1 Socs3 Ajap1 Tbc1d9 Paip2b Vps37b Angptl2 Lrrfip1 Usp13 Acrbp Clic6 Hmg20a Ccng1 Qrfp Cd180 Fnbp1 Avp Entpd4 Barhl1 Dcun1d3 Ttll9 Pbx1 Ccdc88b Cyp11a1 Mff
Atxn7l3 Osbpl11 Ola1 Tmem89 Cux1 Erich1 Dync2h1 Rab18 Plekhm1 Rev1 Npas4 Zbtb4 Dagla Ptpn20 P2rx1 Taf15 Get4 Htra4 Notch1 Lhx8 Ambra1 Nuf2 Dmwd Matn1 Cidec
Tsn Rph3a Agmat Mast2 Defa5 Pax2 Psmc4 Sox7 Xpo1 Capns2 Arglu1 Cdc42 Ptprs Nf2 Hecw1 Tspan2 Cntrob Ext1 Gzma Rap2b Slc45a1 Gpt Slc5a3 R3hcc1 Exoc4
Pik3c2b Dpysl5 Inpp4b Nfs1 Thsd7b Fzd3 Kcnc2 Plcb1 Lcmt1 Anapc5 Lamp1 Syt10 Unc119 Acer1 Wfikkn2 Aebp2 Klhl17 Slc22a16 Sh3bgrl2 Cacng5 Ak5 Shc1 Gpr3 Cyp2r1 Sp140
Atoh7 Ttc16 Dok3 Eepd1 Cyp11b1 Tbl1x Tox3 Tnfrsf10b Pkd1l2 Faf2 Glra1 Kctd8 Megf9 Serinc3 Sox1 Bicd2 Acot4 Sp2 Mrrf Pcdhga2 Fat1 Kcna5 Tbxas1 Atn1 Optc
Pnma1 Eea1 Gstm5 Yif1a Wdr54 Dpf3 Pdf Laptm4a Zzef1 Gabrg3 Nom1 Txndc5 Adra1d Arhgef2 Trim71 Btg1 Aatk Irx5 Cmklr1 Cdh11 Fblim1 Zfr2 Yipf5 Ltbp1 Clec3a
Pcdhga12 Setd4 Pxt1 Cntn5 Ctnnb1 Irx6 Rgs17 Tmem131 Sh2d4a Dolpp1 Aip Mov10l1 Msto1 Ttc8 Fscn2 Cacna1a Tulp4 Tgif2 Il1rapl1 Lpl Cltc Dnajc11 Tgm2 Spop Usp31
Frzb Glul Casz1 Kank3 Irx4 Lrrn3 Kctd20 Akna Sh2b3 Lif Arhgap23 Iqch Gng13 Uck2 Skap2 Pbx3 Atf7 Krtap12-1 Kdm4c Gfra3 Chd4 Egln3 Hspg2 B3galt2 Fjx1
Chmp2b Cdc5l Tpst2 Nova2 Mex3d Abcc3 Unc5a Efhd2 Dlk1 Zbtb11 Plscr3 U2af2 Fam181b Garnl3 Pck1 Acp5 Col14a1 Celsr1 Myo1h Snap29 Ntrk2 Stmn1 Apoa1 Onecut2 Ift70b
Eif4ebp3 C4b Dad1 Ints8 Crls1 Rhbdf2 Timm13 Cdc45 Urb2 Il15 St6galnac2 Sp7 Rnf115 Chmp5 Dpp7 Prr7 Pigc Safb2 Gp2 Rsu1 Snurf Tcf7l2 Prg3 Nfkb2 Lemd1
Pik3ca Gorab Sf3b1 Cog3 Lrtm1 Nek6 Ly6g5c Rcc2 Dyrk3 Fbxo45 Hsbp1 Helz Jag1 Atp8a2 Wwox Npas3 Fam131a Rtkn2 Cyp8b1 Psapl1 Hey2 Dusp26 Prdm16 Nufip2 Krt83
Suz12 Pop1 Ankrd46 Dpp6 Tbc1d10a Rtn4 Pdgfc Six2 Anxa6 Pla2g10 Kcnk16 Klf16 Snapc2 Slc38a4 Xab2 Banf2 Thnsl1 Cfb Slc44a2 Fli1 Srrm4 Sin3b Ulk3 Lima1 Sack1h
